Gene set: PMC9999213-mmc1.xlsx-DEGs Vs 2D-DEA NB MSC PSc Vs NB 2D MSC
Species: Homo sapiens
Database: Enrichr library Rummagene transcription factors
Study: PMC9999213
Set type: gene sets mined from supplementary tables of open-access papers
Resource: https://rummagene.com/

Genes (841):
AARSD1, AASDHPPT, ABCB7, ABCE1, ABHD1, ABHD16B, ABRAXAS2, ACADM, ACSS2, ACTR10, ACTR3, ADA, ADAMTS4, ADAMTS9, ADCY1, ADGRA3, ADGRL3, ADSS2, AFAP1L2, AGO3, AKAP4, AKAP8L, ALDOC, ALG6, ALG8,
ALKBH3, AMD1, AMT, ANAPC7, ANGEL1, ANGPTL2, ANKDD1A, ANKMY2, ANKRD13A, ANKRD45, ANKRD50, ANKZF1, ANXA1, AP1G2, AP1S1, AP4S1, API5, APOC2, ARHGAP19, ARHGAP32, ARHGAP42, ARHGAP5, ARID5B, ARL1, ARL8B,
ARRDC3, ASAH2, ASNS, ASS1, ATAD2, ATF4, ATG4A, ATG5, ATL1, ATP11C, ATP6V1E2, ATR, AVEN, AZI2, B3GALT4, B4GALT3, BAG1, BAZ1A, BBS2, BBS9, BCAS2, BCHE, BCL2L2, BCLAF1, BCOR,
BHLHE40, BIRC2, BLM, BRD7, BRICD5, BTBD7, BUB1, CA12, CABCOCO1, CABLES1, CAD, CALCOCO2, CALR, CALR3, CAPN6, CASP8AP2, CCDC112, CCDC181, CCDC191, CCDC32, CCDC50, CCDC59, CCDC92, CCKAR, CCL15,
CCL23, CCNL1, CCNL2, CCT2, CCT8, CDAN1, CDC14B, CDC14C, CDHR1, CDK15, CDK19, CDKL1, CDKL3, CDKN1A, CDKN2AIP, CENPF, CENPH, CENPT, CEP112, CEP41, CEP63, CERK, CFAP36, CFAP91, CFI,
CGA, CGRRF1, CHCHD4, CHRFAM7A, CHRNA7, CHST1, CKAP2, CLDN18, CLIP2, CLSPN, CLU, CNOT7, CNTFR, COG2, COMMD8, COPB2, COPS3, COQ5, COQ7, CPD, CPE, CPNE3, CPVL, CPXM1, CRABP2,
CRBN, CREB5, CRLS1, CRNKL1, CSF1, CTNNAL1, CWC22, CWC27, CYBC1, CYLD, CYP1B1, CYP4V2, CYSLTR2, CYTH4, DAPL1, DBR1, DBT, DDX1, DDX10, DDX59, DENND4C, DENND6A, DHCR24, DHCR7, DHX32,
DHX9, DIPK1A, DKK3, DLGAP5, DLX5, DMRTC1, DMRTC1B, DNAJA1, DNAJC18, DNAJC6, DNM1L, DPY19L3, DRC12, DRC8, DTWD1, DUSP1, DUSP10, E2F5, EBAG9, EBF3, ECT2, EDIL3, EDNRA, EEF1AKMT2, EFCAB11,
EFR3A, EGR1, EIF2AK3, EIF2S1, EIF4G2, ELAVL2, ELAVL4, ELP3, ENAM, ENC1, ENPP7, EOMES, EPC1, EPC2, EPHX2, EPRS1, ERCC3, ERCC6L2, ERG28, ESF1, ETNK2, EXOC1, EXOSC8, FAM135A, FAM167A,
FAM171B, FAM204A, FAM227A, FAM76A, FAM78B, FAM91A1, FAN1, FASTKD2, FBXL17, FBXL3, FBXO15, FBXO39, FBXO5, FCF1, FCHSD1, FCHSD2, FGD2, FHL2, FKBP6, FLRT3, FPGT, FREM1, FRRS1L, FUNDC1, FUNDC2,
FUT4, FXN, FYN, FZD10, GABBR1, GABPB1, GAL, GALNT1, GAPDHS, GAR1, GBP1, GBP2, GBP3, GCNT2, GDPGP1, GEMIN7, GEN1, GFI1, GFRA1, GKAP1, GLUD1, GLUD2, GMEB1, GMNN, GNB4,
GNS, GP1BB, GPCPD1, GPR180, GPR37L1, GPRIN3, GPX8, GRIK2, GSPT1, GTF2H3, GTF3A, GTF3C6, GTPBP4, GZF1, H4C1, H4C11, H4C12, H4C13, H4C14, H4C15, H4C16, H4C2, H4C3, H4C4, H4C5,
H4C6, H4C8, H4C9, HDX, HERPUD1, HGF, HIF1A, HINT3, HIVEP1, HMGB3, HMMR, HNRNPH3, HNRNPLL, HOMER1, HOOK2, HP, HPF1, HPR, HSF4, HSPA5, HTATSF1, HTR3B, HUNK, HYLS1, ID1,
ID2, ID3, IDUA, IER2, IFITM10, IFITM2, IFITM3, IFRD1, IFT46, IFT74, IGDCC3, IGFBP3, IGSF8, IK, IKZF5, IL15RA, IL6ST, IMMT, IMPACT, INHBA, INSRR, INTS13, INTS4, INTS8, IQGAP2,
ITGA6, ITGA9, ITGB3BP, JKAMP, KAT7, KCNAB3, KDM7A, KHDC1, KHDC1L, KIF26B, KIRREL2, KIZ, KLF12, KLHDC2, KLHL12, KLHL15, KLHL36, KRTAP15-1, KRTAP3-3, KTN1, KYAT3, LACTB2, LAIR1, LAIR2, LDAH,
LENG8, LEO1, LGALS12, LLPH, LMNB1, LMNTD1, LMNTD2, LNPEP, LPAR6, LPGAT1, LRCH2, LRRC40, LRRC4C, LSM14A, LUZP2, LYRM4, LYSET, LYSMD3, LZTFL1, MAGI2, MALT1, MAML2, MAN2A1, MAN2B2, MANEA,
MANF, MAP3K20, MAPDA, MAPK10, MAPK9, MAPRE2, MARCHF3, MARCHF5, MAT2A, MBD4, MBIP, MCCC2, MCM6, MCM7, MCU, MCUB, MED30, METTL18, METTL6, METTL8, METTL9, MGA, MICU2, MIER1, MIOS,
MIS12, MIS18A, MIS18BP1, MIX23, MLH1, MMP16, MNMIP1, MOCS2, MPHOSPH9, MPZ, MRAS, MRM2, MRPL1, MRPL13, MRPL3, MRPL44, MRPS27, MRPS5, MS4A6A, MS4A6E, MSANTD3-TMEFF1, MSH3, MSH5, MT-ND2, MTF2,
MTHFD2, MTMR9, MTUS1, MTX3, MVB12B, MVD, MYLIP, MYO5A, N4BP2, NARS1, NDUFAF5, NEDD4, NEDD4L, NEK11, NEMF, NFASC, NFE2L3, NFU1, NFXL1, NFYB, NFYC, NGLY1, NIFK, NIPAL2, NOL11,
NOP58, NPAT, NPY, NR1D2, NRBP2, NRCAM, NRDC, NRG1, NRN1, NRP2, NSD1, NSMAF, NSRP1, NT5C2, NT5C3A, NTN5, NTNG1, NUB1, NUF2, NUP107, ODC1, OGFOD1, OLA1, OPHN1, OR4C45,
OR4F17, OR4F4, OR4F5, ORC4, OSBPL3, OSGIN1, PAK1, PAK2, PAK3, PALMD, PAPPA2, PARD3, PARN, PARP9, PARPBP, PCCA, PCDH18, PCMTD2, PDCL3, PDE4A, PDE4B, PDGFRA, PDP1, PDRG1, PDZD8,
PFDN1, PFDN4, PFKP, PGM2, PGM3, PHAF1, PHAX, PHF6, PHIP, PHYHIPL, PIBF1, PIGA, PIGK, PIGN, PIGW, PIPOX, PIR, PITPNC1, PLAA, PLBD2, PLIN1, PLK2, PLPP3, PLPPR4, PLTP,
PLXNA2, PMP22, POLA1, POLB, POLD3, POLE2, POLH, POLR3C, PPA1, PPARGC1B, PPFIA3, PPFIBP1, PPID, PPIL1, PPP1R12A, PPP1R15A, PPP2CA, PPP2R5A, PRAP1, PRIMPOL, PRKAG2, PROK1, PRPSAP1, PSMA4, PSME3IP1,
PSTK, PTGES3L-AARSD1, PTH, PTPRJ, PTPRU, PVALB, PXK, QSOX1, RAB26, RAD17, RAD21, RAET1E, RAET1G, RAET1L, RAVER2, RB1CC1, RBBP5, RBM39, RBM45, RBPJ, RCOR3, REXO2, RFTN2, RGS11, RGS2,
RHEBL1, RHOB, RHOBTB1, RHOT1, RIMBP2, RIOK1, RMDN1, RMND1, RMND5A, RNASEH2B, RNF112, RNF24, RNF6, RNMT, ROCK1, RPAP2, RPF1, RPS6KA2, RSL24D1, RSPRY1, RWDD2B, RXYLT1, S100A3, SASS6, SAXO2,
SCN7A, SCRN3, SCYL2, SDAD1, SDCCAG8, SENP8, SEPTIN3, SEPTIN4, SERTAD4, SETX, SF3A3, SFRP1, SGO1, SGO2, SGSM2, SH3GLB1, SIRAL1, SIRT1, SKIC3, SLBP, SLC16A9, SLC22A2, SLC25A33, SLC35A5, SLC38A1,
SLC38A2, SLC39A5, SLC5A6, SMARCA5, SMC2, SMU1, SNAPC4, SNRK, SNTB1, SNUPN, SNX13, SNX2, SNX25, SNX4, SNX6, SPARCL1, SPATA31A1, SPATA31A3, SPATA31A5, SPATA31A6, SPATA31A7, SPATA31C1, SPATA31C2, SPATA31E1, SPATA46,
SPIN4, SPINK1, SPRED3, SPTLC2, SRRD, SRSF3, SRSF5, SRSF7, SSRP1, ST3GAL5, ST6GAL2, ST7, STAT3, STOX2, STRADB, STX18, STXBP4, STYXL1, SUGT1, SUPT20H, SUPT3H, SUZ12, SYCP2L, SYNGR4, SYT2,
TADA1, TADA2A, TAF12, TAF1B, TAF7, TAF9B, TARS3, TAS2R42, TASOR, TATDN3, TBC1D19, TBCE, TBL1X, TBL1Y, TBX3, TCAIM, TCEA1, TEKT1, TENT4B, TERF1, TET3, TEX101, TFB2M, TFCP2, TGFB3,
THSD7A, THUMPD3, TM4SF1, TM6SF1, TMEFF1, TMEM102, TMEM131L, TMEM150C, TMEM204, TMEM218, TMEM220, TMEM254, TMEM38A, TMEM68, TMEM69, TMEM87A, TNFRSF10A, TNFRSF10B, TNFRSF10C, TNFRSF10D, TNNT1, TNS3, TOP2B, TPM1, TPM2,
TPP2, TPRKB, TRIM10, TRIM23, TRIP11, TRMT1, TRMT5, TRNAU1AP, TRPA1, TSHZ2, TSLIG3B, TSTD3P, TTF1, TTF2, TTI1, TTK, TTLL1, TTYH1, TUBB1, TUBGCP4, TXNDC11, TXNIP, TXNRD1, UBE3B, UBLCP1,
UNG, UPF2, UPF3B, URI1, USP33, UTP14A, UTP14C, UTP15, UTP18, UTP20, VBP1, VCPKMT, VDAC3, VEGFD, VIP, VPS54, VRK1, WDHD1, WDR12, WDR35, WDR43, WDR48, WNK3, WNT11, XPO1,
XRCC4, YAE1, YAP1, YARS1, ZBTB24, ZBTB44, ZBTB7B, ZC3H15, ZDHHC15, ZEB1, ZFAND1, ZIK1, ZMAT1, ZMAT4, ZNF117, ZNF12, ZNF146, ZNF219, ZNF22, ZNF318, ZNF32, ZNF326, ZNF385B, ZNF398, ZNF410,
ZNF423, ZNF490, ZNF507, ZNF518A, ZNF595, ZNF639, ZNF708, ZNF716, ZNF718, ZNF726, ZNF728, ZNF732, ZNF770, ZNF880, ZNF90, ZYG11B
